microRNA set: negative regulation of peptidyl-tyrosine autophosphorylation (GO:1900085)
Species: Homo sapiens
Database: miEAA, GO Annotations indirect mature

microRNAs (57):
- hsa-miR-103a-3p
- hsa-miR-106a-5p
- hsa-miR-106b-5p
- hsa-miR-107
- hsa-miR-1238-3p
- hsa-miR-124-3p
- hsa-miR-1261
- hsa-miR-17-5p
- hsa-miR-1911-3p
- hsa-miR-192-5p
- hsa-miR-194-5p
- hsa-miR-199a-5p
- hsa-miR-203a-3p
- hsa-miR-208a-5p
- hsa-miR-208b-5p
- hsa-miR-20a-5p
- hsa-miR-20b-5p
- hsa-miR-26b-5p
- hsa-miR-3140-3p
- hsa-miR-3201
- hsa-miR-338-5p
- hsa-miR-34b-5p
- hsa-miR-34c-5p
- hsa-miR-3609
- hsa-miR-3973
- hsa-miR-4277
- hsa-miR-4463
- hsa-miR-4468
- hsa-miR-4514
- hsa-miR-4517
- hsa-miR-4645-5p
- hsa-miR-4673
- hsa-miR-4691-5p
- hsa-miR-4692
- hsa-miR-4722-5p
- hsa-miR-4791
- hsa-miR-4796-3p
- hsa-miR-5004-3p
- hsa-miR-5193
- hsa-miR-519d-3p
- hsa-miR-520g-3p
- hsa-miR-520h
- hsa-miR-526b-3p
- hsa-miR-548ah-5p
- hsa-miR-556-5p
- hsa-miR-584-3p
- hsa-miR-6165
- hsa-miR-627-3p
- hsa-miR-660-3p
- hsa-miR-670-3p
- hsa-miR-6749-3p
- hsa-miR-6753-5p
- hsa-miR-6792-3p
- hsa-miR-7-5p
- hsa-miR-766-5p
- hsa-miR-873-5p
- hsa-miR-93-5p
